polarized epithelial cell differentiation (GO:0030859)
Drosophila melanogaster, FlyEnrichr library GO Biological Process 2018

Set type: genes annotated to a Gene Ontology biological process

Genes (10):
yrt Dhc64C aPKC ds dsh DCTN1-p150 ft fj scrib fz
